# Fam117b

Organism: Mus musculus
Source: miEAA, miRTarBase mature

microRNAs (5):
- mmu-miR-24-3p
- mmu-miR-340-5p
- mmu-miR-301b-3p
- mmu-miR-17-5p
- mmu-miR-30e-5p
